Organism: Homo sapiens
Source: miEAA, NPInter mature

microRNAs (19):
hsa-miR-103b, hsa-miR-1183, hsa-miR-1226-3p, hsa-miR-1246, hsa-miR-1261, hsa-miR-1265, hsa-miR-3120-3p, hsa-miR-3134, hsa-miR-3165, hsa-miR-3167, hsa-miR-3173-3p, hsa-miR-432-3p, hsa-miR-486-3p, hsa-miR-518a-3p, hsa-miR-518c-3p, hsa-miR-527, hsa-miR-539-5p, hsa-miR-624-3p, hsa-miR-876-3p

microRNA set: MYL2
